Organism: Mus musculus
Source: miEAA, miRTarBase mature

microRNAs (4):
mmu-miR-27a-3p, mmu-miR-1193-3p, mmu-miR-27b-3p, mmu-miR-128-3p

microRNA set: Trem1
